Organism: Macaca mulatta
Source: Gene Ontology annotations
Aspect: biological process
Evidence codes: IBA biological aspect of ancestor; IEA electronic annotation

Genes annotated directly (3):
- SLC23A3 (solute carrier family 23 member 3): involved in, IEA
- SLC43A3 (solute carrier family 43 member 3): involved in, IEA
- SLC29A2 (solute carrier family 29 member 2): involved in, IBA; IEA

GO term: hypoxanthine transport
The directed movement of hypoxanthine, 6-hydroxypurine, into, out of or within a cell, or between cells, by means of some agent such as a transporter or pore.
Identifier: GO:0035344
Synonyms: 6-hydroxypurine transport; hypoxanthine transmembrane transport
Parent terms: is a purine nucleobase transport
